sterol transfer activity
Xenopus tropicalis, Gene Ontology annotations

Removes a sterol from a membrane or a monolayer lipid particle, transports it through the aqueous phase while protected in a hydrophobic pocket, and brings it to an acceptor membrane or lipid particle.

Identifier: GO:0120015
Synonyms: sterol carrier activity
Parent terms: is a lipid transfer activity
Child terms with annotated genes: cholesterol transfer activity (17)
Aspect: molecular function
Evidence codes: IEA electronic annotation

Genes annotated directly (2):
- osbpl3 (oxysterol binding protein like 3): enables, IEA
- osbpl6 (oxysterol binding protein like 6): enables, IEA

Further genes annotated to more specific terms (17):
stard3 stard5 abcg8 LOC101733674 gramd1a stard4 star apoa5 apob apoe gramd1b LOC116412463 abcg5 apoa1 cetp gramd1c apoa4
